# Aida

Organism: Mus musculus
Source: miEAA, miRTarBase mature

microRNAs (13):
- mmu-miR-3064-5p
- mmu-miR-3470b
- mmu-miR-335-3p
- mmu-miR-3085-3p
- mmu-miR-129-1-3p
- mmu-miR-3110-5p
- mmu-miR-292a-5p
- mmu-miR-3099-3p
- mmu-miR-290a-5p
- mmu-miR-5125
- mmu-miR-129-2-3p
- mmu-miR-1896
- mmu-miR-681
